Organism: Mus musculus (genes given as human orthologs)
Source: Harmonizome dataset Allen Brain Atlas Adult Mouse Brain Tissue Gene Expression Profiles
Set type: tissue
Association: gene-tissue associations by differential expression of gene across tissues
Measurement: gene expression by in situ hybridization

High expression (1037):
NIPBL, HLTF, MORN2, SELE, FUT2, PCDH11X, PIGM, GRIK1, CRISP2, TCF23, PLD3, ALKBH2, KREMEN2, AMIGO3, NUP43, FXN, TCEAL9, SNIP1, PRSS21, SPTBN4, MUCL3, ACTL6B, LOC102288414, PRPF19, CFAP119,
NTAN1, GABRB1, BCL9, NT5DC2, TNFAIP3, MDH1B, KLK12, GPATCH1, DLG5, SLC44A3, CASZ1, FNDC3A, C4orf17, RAC1, SPACA1, METAP2, RBM41, EIF4G3, KRT1, SCN5A, PTBP3, SDCBP2, LMO7, GTF2F1, DCUN1D3,
TMEM120B, GPRC6A, TMEM213, SQOR, GLRA3, PNCK, DDX25, ADGRE5, GMDS, SWI5, PXMP2, CSTF2, CRIM1, ASIC2, MRPS18C, CD209, ADCY4, KCNJ16, NANP, EIF4G1, TRUB1, AP5M1, SLC25A26, MIA2, NUDCD3,
SPMIP10, SEC14L3, FNBP4, MACC1, ZCCHC18, AP2A2, ANTXRL, CSPG4, IRX1, HENMT1, ACY1, SYT13, SOAT2, MCOLN2, SLF2, PAQR3, CYP2E1, TFPT, AEBP2, CSE1L, PRPH, RNASE12, KYNU, ALDH6A1, TMIE,
ERBB4, ZNF638, SOCS5, SCGB3A2, MSX2, CNBP, PROC, PXN, CRYZL1, TERF2IP, PTPN6, BCCIP, ZNF483, RNASEK, PAK3, TSR3, SF3A1, SLC35G6, LARS1, HDAC2, PSAP, MBOAT7, MRPL44, LAT2, STAC2,
POGLUT2, DHRS11, OTOL1, HRAS, PQBP1, POLR2B, PABPN1L, YLPM1, WDR43, MTCL3, AFG3L2, CASKIN1, SAA1, SKP1, RAB19, PBLD, RAD51C, RNPEPL1, DMRTB1, PPP1R7, SHCBP1L, TSGA10IP, MAD2L1BP, RNF25, LIME1,
COPS8, MAP3K12, LANCL2, MANEA, SEPTIN6, CA8, NDN, CELF3, PRR14, ADGRB3, ANKS1B, FNDC7, RAB12, CFAP20, TMEM68, EYA2, TOX3, KIFC2, CSTPP1, SLC67A2, MCAT, GDF1, PDSS1, SLC25A43, ELMO3,
NME3, CMPK1, TRAPPC6B, PACSIN1, CD2AP, KIF23, HSF1, SSTR5, RBKS, RAB11FIP3, ERN2, TFAP2A, RNF214, BOP1, ZBTB7C, PDE6A, SHMT2, NDUFAF3, MRPL58, TBP, MPDU1, MACO1, POMK, ADCY6, IFNAR1,
CFAP95, ADGRL3, TRAPPC2L, YOD1, NLE1, IFT20, PCDHA4, ZWINT, ANKS4B, C11orf58, ENTR1, TCP1, LIPG, ELK3, AFP, CPNE6, GLCE, RBM39, EMC4, ATF6, LRP3, SLC25A22, PSMB8, TSPYL1, GPS2,
KCNF1, CDK5R1, PSMD10, CLDN10, GRIN1, EIPR1, FASTKD3, SELENOW, ERLIN1, CYP3A7, MACIR, VPS26B, ANKZF1, P2RY12, CAPN9, CRISP1, NMT2, HES5, SH3PXD2B, NLGN3, AADAT, XRCC6, SLITRK5, SLC45A3, SNCB,
RASGEF1A, RCC1L, RNF130, PSD, LIMD2, VEGFC, FGF2, NMI, WNT1, DMBT1, SLC2A10, ZGPAT, FBXW9, SDC3, SLC25A23, TBPL1, MYCBP, GTF2F2, SDHAF2, PRR15L, TRAM1, AUP1, SIX1, ATP6V0B, MDP1,
KDELR1, PKIG, ALDH3A2, THOC3, MEF2B, SLC43A1, IL17B, TWIST1, PTH1R, FIZ1, ADCY3, KBTBD7, CUL1, BAZ1B, ABCG2, SLC52A2, SOST, COXFA4L3, OR5A1, B4GALT6, SLC44A4, GDF6, PNRC2, CAMK2D, CENPM,
NELL2, AURKC, APOF, RPL19, SLC51A, IGSF8, SMAGP, UBL4A, ANK3, SHC2, OTULINL, WNT9A, AHSG, SLC16A14, MYT1L, SLC67A1, COL6A6, PCK1, RCC1, GCC2, CAMK1, KDF1, LILRA5, SLCO2B1, ADM,
SKAP2, ZFP28, BCL9L, SESN3, BMPR2, FJX1, ERGIC1, FCSK, USP24, FAM110A, SLC22A12, MARCKSL1, TIPIN, CPSF3, SYN2, HMG20A, GTSF1L, SORCS2, SPMIP5, AGK, ANXA10, FSAF1, LRFN5, DUSP29, SFXN2,
PCGF1, DENR, NLGN2, TRA2A, CYTL1, BIK, SEZ6L, S100A5, SLC31A2, MCM3AP, MRGPRX2, FBXO16, PSMB5, MRRF, MYO1H, CFAP251, RAB2A, HMG20B, MANSC1, ZCCHC9, SIM1, PRR12, ATP6AP1, HSPB7, REEP5,
ABCA8, MAFB, ERCC6L, MPHOSPH6, NIBAN1, ABL1, JAGN1, ZNF524, PROZ, WDR19, INHA, SMYD3, RPRM, NOP16, HNRNPDL, IGBP1, FAHD1, SBSN, CCDC59, TMEM218, F2RL3, ARF1, PEX3, POMGNT2, PLAC1,
IL2RG, DUSP26, FBF1, SYTL1, TEKT3, KRAS, TRPA1, GNL3L, GDF5, SDCCAG8, TMLHE, TEX38, ARGLU1, IMPG2, MTSS2, RAB28, AMER1, GINS4, RAB27A, RGL1, PRNP, LIPI, INPP1, SUPT5H, LYPD1,
C5orf52, PPIA, STIM1, ARIH2, NPEPPS, CDC42EP5, H2AZ1, ULK4, SMPD4, CDH16, LPAR2, SHLD2, VPS37B, PRPH2, PPOX, ATP6V0C, CMIP, NOL11, TSPAN10, CSMD3, AGTR1, UVSSA, SERP2, MRPL1, PUS10,
SORBS2, TRMT1, F13B, DCAF15, LAS1L, GNAT2, STAT5B, CDHR1, NEDD8, JUN, RXRB, FAM111A, FCGR1A, WDR47, FKRP, UCP2, C1orf74, LRBA, SGF29, ERLEC1, EEFSEC, GIN1, RAD51AP1, PRKCQ, SCN3B,
ITPRID1, PDCD4, SYCP2, DBN1, MATK, RTL3, OSGEP, MBD1, PPM1M, CLCA1, PIWIL1, TMEM140, ACVR2A, INTS13, HNRNPD, NUP188, UMOD, CNOT3, MALT1, SSBP2, ST8SIA6, PPP6R3, NPAT, KRT24, TMEM179,
B4GALT3, OXTR, FLRT3, MRPL11, CCDC42, LOC728763, GRHL1, ZFAND3, PLEKHF1, HNRNPK, B3GALNT1, VASH1, EMILIN1, GOLM2, UBL5, TNPO3, EIF4G2, PTPRN2, ZNF366, HBS1L, TPP1, SELENOT, CCDC159, EPHA6, KIN,
SMG9, RAB20, CHCHD6, MAP3K6, GNB1L, OR13G1, CWC22, FBXO45, TRIM28, YARS2, IGFBPL1, PGBD1, SMIM8, ELOVL4, CABIN1, CCR5, CAMK2B, ZNF565, TMEM126A, TIMM50, FBH1, TRMT5, SH2B1, TRIM27, ATP2B4,
FABP12, ZNF25, PFDN1, MYO1E, CA13, KIAA0825, FOXO3, CPLANE1, MEFV, RTN1, HTR3A, HSD17B2, SH2D3C, PHYHIP, SLC25A35, NUMBL, PPM1G, GSDMA, MND1, TRMT2A, ESPNL, CNGA1, AMELY, YWHAG, ITGB8,
ZSWIM1, MYBPC3, TWF1, DCTPP1, PADI6, CRTC2, SLC30A8, BANP, GJB2, DHX34, PAH, CDK19, EIF5A, CARM1, MTMR6, ROBO4, MCEE, CNOT1, COPG1, N4BP2L1, TRIML1, NHLRC2, FRAT2, CCRL2, KCNV2,
PCDHA12, RNFT2, PNLIPRP2, RPS7, SGMS2, B4GALNT3, KDM8, BDH2, GAPVD1, BEX1, VILL, SHMT1, GBP4, MARCHF1, NANOS2, VDR, GDF9, CNGA2, RHBDF2, CXCL16, COL4A1, OGFOD1, UNC5D, CPT1C, SNURF,
TIA1, ZNRF2, BORCS8, PLCZ1, FOXJ3, HMGCR, BLTP2, PIF1, TRAM1L1, CYP4F22, ATG16L1, RNF167, PHF12, FBLIM1, DHX30, MYBBP1A, PLEKHA1, FBXL16, POC1A, MKLN1, CDC37, CHMP4C, ACOT8, PLEKHF2, AP1S1,
WDR13, TRIP13, MMP28, IGFBP1, ZNF12, CAPN13, KTI12, FAM241B, BLCAP, LCK, YIPF5, IL17RD, SMARCE1, RALGAPB, POU2AF1, EIF2B2, ERC2, RANGAP1, CCDC63, APOA2, TNS2, DESI2, ANGPTL7, TMEM17, FBXO8,
ZC3H10, PLPPR4, LEFTY1, TRIM25, CMTM4, USP16, POLG2, NNMT, CD247, TLCD3A, PRSS46P, GCGR, CCDC93, IKZF3, NOP14, PRKCG, SFRP4, COL6A2, RUBCNL, TFAP2C, CCNH, MEIG1, SOX18, GPRIN1, MYRIP,
SLC41A3, OCLN, FBLN5, ANAPC13, SERPINA6, COMMD3-BMI1, PNISR, ATP11B, JAKMIP2, IRX6, FZD3, GNB2, TRAFD1, SLCO4A1, BNIP2, NDC80, LRRC25, SLC7A14, KRT80, DYNLRB1, DAB2IP, ABCA3, RPL21, NUMA1, LSR,
LPIN3, KBTBD4, ADA, TMEM168, HTR2A, CBX5, ANAPC5, POFUT4, MARVELD3, EFNA1, HAUS3, MPRIP, CLK4, MAPK9, MYH11, CER1, LKAAEAR1, FSCN1, TFF3, TFEB, NUCKS1, SPTLC1, SOX8, EIF4EBP2, MYLK3,
PPM1J, RNF121, CCL2, HNRNPC, NRROS, FBXO28, MARK3, LRRC69, UBE2O, HECTD2, MED30, KRI1, NSUN2, ACKR2, GATC, PDK4, AP3M2, ROR2, EVC, TMEM35A, SCG2, ITFG1, ACBD7, EDDM3B, LHX9,
COMMD2, ZNF354C, ABHD5, BROX, CDC14B, FYCO1, CDRT4, EIF4EBP1, RNASEH2C, ARHGEF5, HIRIP3, ATP6V0A2, MELTF, MED17, ZNF18, ALDH18A1, EIF3B, CFB, MS4A13, LITAF, GRK2, GORASP1, MYH3, SCP2, DPF2,
RRP7A, PSMD3, RGN, EMG1, AK5, CCNB1, TAPBPL, USP10, ALPL, SEC16A, PALM, CCDC122, ARF6, IGF2BP1, PEA15, R3HDML, MTHFS, EVI2B, SNX22, GMEB1, UGT1A3, NANS, EIF2AK4, LY6H, DDX46,
CCN5, NACA, SSH3, DYNLRB2, ZBTB17, MTFR1L, AHR, NUB1, LRRIQ3, RAI2, INO80C, PCDHGA12, PPFIA3, AP4S1, PECR, UHRF1, POR, RPS16, SLC25A38, SGCE, NXNL1, FOXO1, MRPS31, COL25A1, EPHX3,
LAMA5, TXNDC9, NCSTN, POU2AF3, AADACL4, P4HA2, CRTAP, UBE2H, UPP1, GALNT11, MFAP2, RUSC2, ZSCAN20, ARHGDIA, SLC7A13, PCDHGA1, SULT1C2, SLC34A2, PRRG2, QSOX2, SAT2, CPSF7, PRKAB1, UQCRC2, MSANTD1,
ATG13, LONP1, NUDC, CCDC137, SPZ1, AHRR, RBFOX1, ING5, ADCYAP1, STN1, E2F4, TEK, AASDHPPT, SPHKAP, TRIB2, NECTIN2, NFXL1, CST7, CD3E, MSL1, CIAO3, TMEM248, LTBP1, KLK10, TRIB3,
IFT122, DDX3Y, DNMT3L, PRKACB, CCDC169-SOHLH2, TNFAIP6, ANKRD1, TRDN, NUCB2, ARL1, CYP3A5, SPON2, PPP2R1A, C19orf25, OLFML2B, ZC3HAV1L, KCNK18, MACROD1, TRPC4AP, CWC27, STK32C, PHPT1, WFIKKN2, CCNG1, BTK,
DNAJB11, OMA1, NAB1, KCNC4, MED26, ALG9, SPATA2L, WBP4, WBP2NL, CXCR6, CDK5RAP1, CHL1, YIPF6, PLEKHG6, FYRD1, FTCD, LDHD, HOXD13, RPS6KB1, ARHGEF9, PRKAR1A, CENPT, PER3, TRIM63, CNOT8,
CDK7, TTC21A, CDK12, SV2A, AGA, TCIM, GALNT16, GPR85, FBRS, NLRP4, C19orf18, POMGNT1, KNG1, MTO1, MTHFD1L, PTX3, CPSF6, ZFP37, AP2M1, MINDY3, IFT70A, GNPAT, LUC7L2, FLVCR1, SLC35D3,
SEPTIN12, ATP6V1B1, SLC27A1, H2BC10, POGK, ACTR2, IL18, ZC3H12B, AFF3, NPHP4, HARBI1, BUB1, SLC23A1, SPATA6, MST1R, PDS5B, UQCC6, THUMPD1, FKBP6, SSR4, YAP1, ZNF613, ANTXR2, AIRE, DSC3,
NXPH3, TLR6, SHISA7, LPXN, NPEPL1, MAP4K1, CHST1, CRPPA, ZSWIM2, TMEM9, RLIG1, GTF2H1, PSMD6, FBXL2, TPRG1, LYPD8, ATF4, CRHR2, EXO5, OLFML3, APOLD1, AVEN, PDXP, CROCC, ZDHHC3,
DHRS4, ADCY5, ZNF623, RCCD1, FANCE, HPCAL4, BRIP1, DBX2, CTBS, HOOK3, TMUB2, DKK1

Low expression (558):
MTUS1, DSCC1, RPP25, C9orf72, BACH2, TNXB, TPD52L2, RPL7L1, ZNF260, SELENBP1, SLFN12L, PSME3IP1, EMB, PLCE1, AZIN2, ATP11A, NOC2L, PPARD, ATP5F1A, ADAM9, PMEL, IWS1, PEX13, CST8, IK,
COL27A1, ADPRM, UQCR10, ABCA1, DRC4, LETM2, MVB12A, GDPD3, CADPS, EEIG1, LYPLA1, AGL, KNSTRN, SLC30A4, ARID4B, SQSTM1, TIRAP, OPTC, PCDHB11, AKR1B1, TMEM252, NR0B2, TMEM126B, PIEZO1, PSMD7,
CIZ1, TP63, KLHL9, ABHD14A, TUT1, DHX35, CORO1B, MTMR1, LPAR6, CNPPD1, NUP54, SOWAHB, LLGL1, GTPBP8, OAT, RINL, AGBL2, NFASC, GPM6A, MCCC1, SLC5A12, CLUH, COX7B, ZSWIM5, ZFP36L2,
TCIRG1, DENND6A, PAQR6, ANTKMT, CLEC1A, DCN, CLVS1, TBCD, EIF4A2, FAM185A, ISY1-RAB43, FGD3, STEAP2, TLR1, MYO10, PNN, MAP3K4, GINS1, TPX2, NAP1L4, SLC16A1, PDCL, NAP1L3, SLC20A1, ANGPT4,
ACTBL2, ABCC2, CNTNAP2, RUVBL2, PAQR8, WWP1, KIF5A, MPPE1, CPNE1, FAF2, ADAMTSL3, POM121L2, PTAFR, DCAF8, GTF2B, OR4K5, CISH, CRYGS, STARD5, LYRM4, NR1I2, ATP6V1G2, PSTK, SIAH1, ZDHHC9,
DMAP1, KITLG, RAD50, IL17RE, ODR4, GGCX, KBTBD11, IARS2, CA12, MGAT4B, ANO10, TPI1, REPS2, UBE3C, RGS5, ZMYND19, VEGFB, CECR2, SNX14, TMEM132C, PDE7A, PLEKHA2, TLR5, TSPAN17, HIF1A,
PI4K2A, EOGT, CPLX1, HAPSTR1, FAM216B, BRD9, FBLN2, TMT1A, BACE1, VASH2, THY1, POLD4, JAM2, GPC2, TOM1L2, VHL, LRIF1, ARFIP2, MLPH, SLC25A39, CDKN2AIP, HSPG2, SLC25A40, MEN1, PHLPP1,
GPR161, BSDC1, PCDH10, TAS2R1, COPS5, ATRX, TALDO1, OR2B11, PPP1R14A, CLTA, HSPA4, ING1, TRAP1, ACTG1, FAM193A, TDRD1, DDIT3, PTRH1, DNAJC11, CPVL, ATR, KIAA0930, KLK6, DRG1, COP1,
IGF2R, RABAC1, UBXN1, IMPA1, CTSV, RPL15, CKAP5, PDCL3, RUFY2, RALGDS, SCGN, N4BP3, NASP, FRMD4B, RDH14, MGMT, FPGS, KIAA0513, OR1J1, CLPB, ARFGEF3, ACSS2, SCAPER, COPS3, CDC50A,
ARHGEF10L, IL6ST, ZRANB1, TLCD3B, SPTAN1, ADISSP, CDR2L, CYP4F2, FAM78B, METTL21C, GRHL2, HIPK3, WFIKKN1, AVPR2, NUP133, RUSC1, ACBD4, IAH1, HSP90B1, BPHL, INPPL1, CEP295, COL2A1, ZNF182, ITGB1BP1,
UBXN7, HADHB, COX4I1, ANKH, ELAC2, NAIF1, OR10J5, FGF18, SCARF2, ASL, PDE3A, PNPLA6, RBM18, CENPO, F9, TIFA, PREP, SLC71A1, ANKRD34B, SLC35B1, PKN3, CIB3, CRBN, CGNL1, SMARCD2,
TP53BP2, IDH3G, ZNF266, UBE2D3, CHCHD3, TNRC6A, BACC1, TICRR, FBXO22, DCK, KRT34, ACSL6, SCNM1, AWAT2, MTSS1, TUBA3E, AGO1, BTLA, SLC18A2, TPRKB, MRPS11, CPM, HOXA5, CYP2F1, TIMM13,
DOK1, NFAT5, KCNK15, PRRG4, RDH16, STXBP3, EIF3E, AGO3, FAM227A, NTN4, CENPC, PTPRC, LRIG3, ST8SIA1, CNIH2, COX5A, GSTM2, TIMM10, PCGF2, ERN1, GM2A, CCR2, KIF13A, LRRC8C, RPRD1B,
STK24, PHKG2, FOXRED2, ARFGEF2, ITGB2, XPC, HADHA, KCNC2, CPNE3, RAB22A, PDE1C, FASTK, ARHGEF10, TMEM95, MIGA1, PFKFB2, TMEM192, ADCK5, CLSTN2, CYB561D1, SGSM3, DUSP10, GREM1, CLDN4, ZBTB40,
DDRGK1, ADGRG1, F11R, ZFP1, CLDN11, CP, PSAT1, EGFLAM, WNK1, RBM15B, ABCB8, TBX21, SOD3, COPA, SEMA3D, VMP1, RBM3, NDUFAF7, SNX19, VEGFD, MCM6, GFRA3, KCNJ10, WNT7B, AGAP3,
WNT6, CLEC10A, RSPO1, ABCA4, ZCCHC17, IHO1, TULP3, INTS12, PC, FOXJ1, MAP1A, RUSF1, SLC28A3, IDH3B, DMAC2L, IGF1R, TCP11L1, FAM53C, STK25, CLCA4, WDR59, PCID2, MROH1, E2F1, RND3,
PDCD1, DDX10, RPAP1, SNX32, SH2D1B, EEA1, TSPAN32, HERC4, SLCO4C1, GHITM, DNAH12, CNN3, DIS3, C17orf75, NPC1, MYADML2, NUDT18, HAS2, CALCB, VAPB, PTPRM, ADAM15, ACOT13, SAMD3, ZNF169,
SEPTIN7, ADIPOR2, DYRK1B, KIF13B, NXPE2, SIRT2, ABCB9, SLC12A5, EID1, GNB3, PFN1, CCDC61, TPST2, SUCLG1, COLEC11, HES1, NDUFB5, GBE1, KLC4, GSR, HADH, DCDC1, STX8, MAP3K9, ERC1,
FGF17, CSTA, RTKN2, SPOP, KCNMB1, GLB1L3, ETFB, TMEM71, MAK, TSPAN3, TRMU, SAMD10, MPC2, MYB, PTCHD1, MYL9, CLDN22, PADI2, NMRAL1, PMM2, FLJ22184, ZNF202, MVB12B, NFATC3, PSMB2,
RRP1B, IL40, ANXA6, CPEB2, CYP27A1, NARS1, LIG4, MAP7D2, SYNE1, LCAT, PDIA6, SLC27A4, C2orf81, NR1D2, GZMH, CEBPG, ADAD2, PSMB9, NFIA, PRDX4, SMAD6, UBN2, HPF1, RRAGC, ARHGAP5,
EIF1AY, SDAD1, GOLPH3, DEGS1, PRKCB, HLX, NDUFAB1, MXD1, BRDT, RPF2, TLL1, C14orf93, VSTM4, BBC3, HEATR5B, AKAP8L, HR, GPAT4, GAREM1, TMEM33, TAOK2, PFKM, MOCS2, RLIM, IL15RA,
AMN, GPATCH11, DTD1, HCAR2, PALS2, ECI1, MINAR1, ESRRG, SLC22A4, FBXO33, RGS9BP, RAB39B, TMEM238, CTTNBP2NL, PSMG1, IMPDH1, EIF3J, C1orf159, YIF1B, BLOC1S6, NSUN3, ZNHIT2, CD1D, RBPJ, ETFDH,
PSAPL1, VEZF1, UBTD1, MRPL19, TMEM81, OR13C8, ALDOA, CCR4

Gene list: anterior cortical amygdaloid area
